Organism: Mus musculus
Source: PathWhiz, Enrichment Map gene sets
Note: members projected from human orthologs

Genes (8):
Nfkb1 Gnaq Gng2 Itpr1 Prkcb Plcb1 Hrh1 Gnb1

Pathway: Epinastine H1-Antihistamine Action
Identifier: PW062142
